GO term: protein palmitoylation
Species: Rattus norvegicus
Database: Gene Ontology annotations
Description: The covalent attachment of a palmitoyl group to a protein.
Identifier: GO:0018345
Synonyms: protein amino acid palmitoylation
Parent terms: is a protein lipidation; is a protein acylation
Child terms with annotated genes: peptidyl-L-cysteine S-palmitoylation (5)
Aspect: biological process
Evidence codes: ISS sequence or structural similarity

Genes annotated directly: involved in, ISS (4):
- Glul (glutamate-ammonia ligase)
- Selenok (selenoprotein K)
- Zdhhc17 (zDHHC palmitoyltransferase 17)
- Zdhhc7 (zDHHC palmitoyltransferase 7)

Further genes annotated to more specific terms (4):
- Zdhhc15 (zDHHC palmitoyltransferase 15)
- Zdhhc12 (zDHHC palmitoyltransferase 12)
- Zdhhc18 (zDHHC palmitoyltransferase 18)
- Zdhhc2 (zDHHC palmitoyltransferase 2)
